Organism: Mus musculus
Source: miEAA, GO Annotations indirect mature

microRNAs (2):
mmu-miR-1a-3p, mmu-miR-297a-5p

microRNA set: negative regulation of skeletal muscle cell differentiation (GO:2001015)
